microRNA: mmu-miR-6913-3p
Species: Mus musculus
Database: DIANA-TarBase v9

Targets supported by HITS-CLIP (1):
Adrb2
